GO term: negative regulation of male gonad development
Species: Rattus norvegicus
Database: Gene Ontology annotations
Description: Any process that stops, prevents, or reduces the frequency, rate or extent of male gonad development.
Identifier: GO:2000019
Synonyms: negative regulation of testicular development; negative regulation of testis development
Parent terms: is a negative regulation of gonad development; is a regulation of male gonad development
Regulates: negatively regulates male gonad development
Aspect: biological process
Evidence codes: ISO sequence orthology

Genes annotated directly (2):
- Asmt (acetylserotonin O-methyltransferase): acts upstream of or within, ISO
- Wnt4 (Wnt family member 4): involved in, ISO
